Organism: Mus musculus
Source: Enrichr library miRTarBase 2017
Set type: experimentally supported targets of a microRNA
Resource: http://mirtarbase.mbc.nctu.edu.tw/

Genes (112):
- Ccr9 (C-C motif chemokine receptor 9)
- Tapbp (TAP binding protein)
- Bpnt1 (3'(2'), 5'-bisphosphate nucleotidase 1)
- Ostf1 (osteoclast stimulating factor 1)
- Il17rd (interleukin 17 receptor D)
- Ajuba (ajuba LIM protein)
- Tbl1xr1 (Tbl1x/y related 1)
- Mzt1 (mitotic spindle organizing protein 1)
- Rbm34 (RNA binding motif protein 34)
- Ercc6 (excision repair cross-complementing rodent repair deficiency, complementation group 6)
- Med18 (mediator complex subunit 18)
- C5ar2 (complement component 5a receptor 2)
- Cbfa2t2 (CBFA2/RUNX1 translocation partner 2)
- Isg20l2 (interferon stimulated exonuclease gene 20-like 2)
- Commd8 (COMM domain containing 8)
- Rbm4 (RNA binding motif protein 4)
- Fnip2 (folliculin interacting protein 2)
- Bach2 (BTB and CNC homology, basic leucine zipper transcription factor 2)
- Polr3gl (polymerase (RNA) III (DNA directed) polypeptide G like)
- Fbxo43 (F-box protein 43)
- Ptprg (protein tyrosine phosphatase receptor type G)
- Knop1 (lysine rich nucleolar protein 1)
- Homer1 (homer scaffolding protein 1)
- Fndc3b (fibronectin type III domain containing 3B)
- Mmachc (methylmalonic aciduria cblC type, with homocystinuria)
- Mrtfb (myocardin related transcription factor B)
- Rps3 (ribosomal protein S3)
- Aco1 (aconitase 1)
- Kif24 (kinesin family member 24)
- Fbxo30 (F-box protein 30)
- Abcc9 (ATP-binding cassette, sub-family C member 9)
- Ddhd2 (DDHD domain containing 2)
- Mcc (mutated in colorectal cancers)
- Zfp422 (zinc finger protein 422)
- Pfas (phosphoribosylformylglycinamidine synthase (FGAR amidotransferase))
- Slc28a3 (solute carrier family 28 (sodium-coupled nucleoside transporter), member 3)
- Polr1b (polymerase (RNA) I polypeptide B)
- Ift56 (intraflagellar transport 56)
- Strbp (spermatid perinuclear RNA binding protein)
- Rbak (RB-associated KRAB zinc finger)
- Glt8d1 (glycosyltransferase 8 domain containing 1)
- Gls (glutaminase)
- Rbms2 (RNA binding motif, single stranded interacting protein 2)
- Agl (amylo-1,6-glucosidase, 4-alpha-glucanotransferase)
- Svopl (SV2 related protein homolog (rat)-like)
- Xpo7 (exportin 7)
- Senp5 (SUMO/sentrin specific peptidase 5)
- Rab11b (RAB11B, member RAS oncogene family)
- Gpx5 (glutathione peroxidase 5)
- Tle2 (transducin-like enhancer of split 2)
- Ca8 (carbonic anhydrase 8)
- Rmi2 (RecQ mediated genome instability 2)
- Fam219b (family with sequence similarity 219, member B)
- Slc2a4 (solute carrier family 2 (facilitated glucose transporter), member 4)
- C12ORF65
- Dynll1 (dynein light chain LC8-type 1)
- Prkcb (protein kinase C, beta)
- Mcm5 (minichromosome maintenance complex component 5)
- Zfhx3 (zinc finger homeobox 3)
- Pdxk (pyridoxal (pyridoxine, vitamin B6) kinase)
- Tox4 (TOX high mobility group box family member 4)
- Nfic (nuclear factor I/C)
- Gal3st3 (galactose-3-O-sulfotransferase 3)
- Ooep (oocyte expressed protein)
- Pde4c (phosphodiesterase 4C, cAMP specific)
- Fadd (Fas associated via death domain)
- Dync1li1 (dynein cytoplasmic 1 light intermediate chain 1)
- Gask1b (golgi associated kinase 1B)
- Luc7l2 (LUC7-like 2 (S. cerevisiae))
- Zmat3 (zinc finger matrin type 3)
- Osbpl8 (oxysterol binding protein-like 8)
- Gngt1 (guanine nucleotide binding protein (G protein), gamma transducing activity polypeptide 1)
- Helb (helicase (DNA) B)
- Gpr68 (G protein-coupled receptor 68)
- Slc25a51 (solute carrier family 25, member 51)
- Git2 (GIT ArfGAP 2)
- Man2a2 (mannosidase 2, alpha 2)
- Spib (Spi-B transcription factor (Spi-1/PU.1 related))
- Gnl3l (guanine nucleotide binding protein nucleolar 3 like)
- Tspan31 (tetraspanin 31)
- Sgms2 (sphingomyelin synthase 2)
- Pnpla3 (patatin-like phospholipase domain containing 3)
- B2m (beta-2 microglobulin)
- Slc23a1 (solute carrier family 23 (nucleobase transporters), member 1)
- Hnrnpab (heterogeneous nuclear ribonucleoprotein A/B)
- SLC35E2B
- Nmrk2 (nicotinamide riboside kinase 2)
- Ppih (peptidyl prolyl isomerase H)
- Slc3a2 (solute carrier family 3 (activators of dibasic and neutral amino acid transport), member 2)
- Znrf1 (zinc and ring finger 1)
- Neu3 (neuraminidase 3)
- Tasor (transcription activation suppressor)
- Smtnl2 (smoothelin-like 2)
- Sema4b (sema domain, immunoglobulin domain (Ig), transmembrane domain (TM) and short cytoplasmic domain, (semaphorin) 4B)
- Hecw1 (HECT, C2 and WW domain containing E3 ubiquitin protein ligase 1)
- Mrpl35 (mitochondrial ribosomal protein L35)
- Aqp7 (aquaporin 7)
- Trub1 (TruB pseudouridine (psi) synthase family member 1)
- Plin3 (perilipin 3)
- Itih5 (inter-alpha-trypsin inhibitor, heavy chain 5)
- Cbln3 (cerebellin 3 precursor protein)
- Irgm1 (immunity-related GTPase family M member 1)
- Efr3b (EFR3 homolog B)
- Ca5b (carbonic anhydrase 5B)
- Exoc8 (exocyst complex component 8)
- Smco1 (single-pass membrane protein with coiled-coil domains 1)
- Gpr157 (G protein-coupled receptor 157)
- Tubb4a (tubulin, beta 4A class IVA)
- Cyb5d2 (cytochrome b5 domain containing 2)
- Cdnf (cerebral dopamine neurotrophic factor)
- Mtcl2 (microtubule crosslinking factor 2)
- Pctp (phosphatidylcholine transfer protein)

Gene list: mmu-miR-876-5p
